Organism: Homo sapiens
Source: Enrichr library PFOCR Pathways 2023
Set type: genes read from a pathway figure of a published paper
Resource: https://pfocr.wikipathways.org/

Genes (13):
- CYP7A1 (cytochrome P450 family 7 subfamily A member 1)
- FGF15
- FGF19 (fibroblast growth factor 19)
- FGFR4 (fibroblast growth factor receptor 4)
- IL16 (interleukin 16)
- IRS1 (insulin receptor substrate 1)
- MET (MET proto-oncogene, receptor tyrosine kinase)
- MTTP (microsomal triglyceride transfer protein)
- PLTP (phospholipid transfer protein)
- PPARA (peroxisome proliferator activated receptor alpha)
- S1PR2 (sphingosine-1-phosphate receptor 2)
- SPHK2 (sphingosine kinase 2)
- VLDLR (very low density lipoprotein receptor)

Gene list: PMC4376601 F1
Study: PMC4376601
